Organism: Homo sapiens
Source: miEAA, miRWalk GO mature

microRNAs (31):
hsa-miR-126-5p hsa-miR-204-5p hsa-miR-16-5p hsa-miR-103a-3p hsa-miR-24-3p hsa-miR-19a-3p hsa-miR-203a-3p hsa-miR-128-3p hsa-let-7b-5p hsa-miR-181d-5p hsa-miR-15a-5p hsa-let-7c-5p hsa-miR-15b-5p hsa-miR-505-3p hsa-miR-126-3p hsa-miR-124-3p hsa-miR-1-3p hsa-miR-155-5p hsa-miR-335-5p hsa-miR-615-3p hsa-miR-409-3p hsa-miR-484 hsa-miR-375-3p hsa-miR-125b-5p hsa-miR-181b-5p
hsa-miR-183-5p hsa-miR-26b-5p hsa-miR-23a-3p hsa-miR-29b-3p hsa-miR-373-3p hsa-miR-21-5p

microRNA set: GO0051044 positive regulation of membrane protein ectodomain proteolysis
